# response to interleukin-9

Organism: Rattus norvegicus
Source: Gene Ontology annotations
Aspect: biological process
Evidence codes: ISO sequence orthology; ISS sequence or structural similarity

Any process that results in a change in state or activity of a cell or an organism (in terms of movement, secretion, enzyme production, gene expression, etc.) as a result of an interleukin-9 stimulus.

Genes annotated directly (1):
- Cited1 (Cbp/p300 interacting transactivator with ED-rich tail 1): involved in, ISS; ISO

Further genes annotated to more specific terms (9):
Il2rg Il9 Il9r Jak1 Jak3 Stat1 Stat3 Stat4 Stat5a

Identifier: GO:0071104
Synonyms: response to IL-9
Parent terms: is a response to cytokine
Child terms with annotated genes: cellular response to interleukin-9 (9)
